History of stillbirth
Homo sapiens, Human Phenotype Ontology gene annotations

One or more previous pregnancies resulted in stillbirth, defined as death of a fetus in the later stages of pregnancy (definitions in the literature vary, with cut-offs ranging from 20 to 28 weeks gestation).

Identifier: HP:0032468
Parent terms: is a Past obstetric history

Genes with this phenotype in their diseases (1):
- NLRP7 (NLR family pyrin domain containing 7): hydatidiform mole, recurrent, 1 (OMIM:231090, 2/5)
